Gene set: FH
Species: Homo sapiens
Database: Harmonizome dataset Pathway Commons Protein-Protein Interactions
Description: fumarate hydratase. The protein encoded by this gene is an enzymatic component of the tricarboxylic acid (TCA) cycle, or Krebs cycle, and catalyzes the formation of L-malate from fumarate. It exists in both a cytosolic form and an N-terminal extended form, differing only in the translation start site used. The N-terminal extended form is targeted to the mitochondrion, where the removal of the extension generates the same form as in the cytoplasm. It is similar to some thermostable class II fumarases and functions as a homotetramer. Mutations in this gene can cause fumarase deficiency and lead to progressive encephalopathy. [provided by RefSeq, Jul 2008] (NCBI Entrez Gene Database, 2271)
Link: http://www.ncbi.nlm.nih.gov/gene/2271
Set type: interacting protein
Association: protein-protein associations from low-throughput or high-throughput protein-protein interaction data
Measurement: association by data aggregation

Genes (330):
ERP29, GANAB, ATP5F1B, STXBP1, TWF2, PHB1, TUBB6, SEC16A, RAB2A, PTPN11, TPI1, PEA15, PKM, S100A11, PSAT1, EIF5A, ATP6V1G2, TCP1, CKMT1A, STIP1, TMX1, PSMA2, VDAC1, LDHAL6A, ATP5F1A,
EEF1D, CD44, MYDGF, PCP4, GRB10, PRDX1, HBA2, APMAP, TUBA4A, IKBKE, ECH1, GDI1, DSG1, FUBP1, COLGALT1, PSMA7, CFL1, YBX1, ACTN1, BOLA2, SLC25A3, TPM1, RTN4, CYCS, PSMB3,
ERO1A, SH3BGRL2, CYC1, P4HB, PPIF, PPP3R1, HSPE1, PSMB5, HNRNPF, TIMM9, FBXO2, PSMA5, MAP1B, PFN1, PSMA1, UBA1, PSMB2, UBC, GAPDH, ENO3, PAPSS1, CDK2, PRDX5, RAB2B, ITGA2,
PDIA3, FLNA, MAG, PPIA, CALU, PSMD2, MARCKS, GUK1, YWHAG, PRKAB1, CAP1, CTTN, ANXA2, BSG, ASB6, IQCB1, PHB2, PTMA, IQGAP3, RAB14, GNB2, UBR7, UBE2K, OGFOD1, PGAM1,
DES, MAPRE1, QDPR, GEMIN4, GLUD2, NME2P1, CEP290, PYGB, TRIM21, ARF4, DRC4, UBE2V1, CNTNAP2, LDHB, CKB, HSPD1, LDHA, TPM3, DSP, MDH2, NACA, CKM, DDAH1, ENO1, GDI2,
ATP1A1, HADHB, PYGL, VDAC2, TUBB4B, DTD1, LPCAT2, TUBA4B, MYL6, TUBA1B, PPIB, SLC2A1, EEF1A1, ALB, TATDN1, PRKDC, HSP90AA1, CCT3, MYH9, GSTM1, FAR1, DDOST, TUBB3, H2AZ2, ITGB1,
H2AZ1, TPM4, PTPN1, HSPH1, IMMT, CALM1, VAMP2, CLIC1, HSPA5, GRPEL1, DNM1, SMN2, HADHA, CCT4, KRT7, RHOC, HSP90AB1, PAFAH1B1, CS, RAB35, CCT5, PSMB1, SERPINH1, MYO1C, DYNLL1,
THBS1, TMED10, SKP1, SPATA24, UBE3B, RAB3C, ATF2, HNRNPH1, TUBA1A, CPOX, PGK1, ASPH, TAGLN2, CPLX1, PCP4L1, HNF4A, EXOC1, SHMT2, DNAJA1, CDIPT, VAPA, NSFL1C, PGM1, PSMA6, SUMO2,
SQOR, RAB1A, TXNDC5, PGD, PCNA, CCT2, EZR, VDAC3, HEXB, EXOC4, PCBP1, XPNPEP1, CALD1, LOX, EMD, AHCY, ANXA1, AHNAK, DHX15, BASP1, MDH1, CAB39, XPOT, ACAT2, FLNC,
GRB2, ATP2A3, CALR, ALDOA, EEF2, ATP5PO, RPN1, PEBP1, LTN1, DPYSL2, UQCRC2, ALDH1B1, HSPA9, FLG2, ACTB, HSPA6, YWHAZ, HRNR, PRDX3, PSMA3, GNAI1, GLS, PSMA4, MSR1, TUBA1C,
MDM2, SFXN1, SLC3A2, NAP1L1, HNRNPA2B1, ATP2A2, SGPL1, TUBB8, TACSTD2, CALCOCO2, RAB11A, ERC2, HSP90B1, GSTP1, MSN, TUBB2A, ITGA11, S100A10, DDX39B, AHSG, SIRT7, SVOPL, HIRIP3, HK1, UQCRC1,
TUBB, UCHL1, EIF6, HNF1A, NUP188, RRBP1, RAB7A, CANX, KRT18, CALB1, FYCO1, ANXA3, ACADVL, YWHAB, BCAP31, SLC5A3, DLD, MRPL16, VIM, ATIC, KRT8, PDIA4, OAT, ANGPT2, RNH1,
S100A2, GEMIN2, CRISPLD2, SLC25A13, ITGB4, ARF1, PFDN2, DCD, NEFM, PSMB7, SYN2, ANKAR, BPNT1, HSPB1, SFN, FSCN1, RCN2, CPS1, HSPA8, SLC25A12, NUDT3, MTRR, IGHG1, PSMB6, GPC4,
TFRC, CTNND1, CTNNB1, OXCT1, ANXA5
